phosphatidylinositol 3-kinase complex, class ib
Homo sapiens, Harmonizome dataset COMPARTMENTS Text-mining Protein Localization Evidence Scores

A class I phosphatidylinositol 3-kinase complex that possesses 1-phosphatidylinositol-4-phosphate 3-kinase activity; comprises a catalytic class IB phosphoinositide 3-kinase (PI3K) subunit and an associated regulatory subunit that is larger than, and unrelated to, the p85 proteins present in class IA complexes. Class IB PI3Ks are stimulated by G-proteins and do not interact with the SH2-domain containing adaptors that bind to Class IA PI3Ks. (Gene Ontology, GO_0005944)

Set type: cellular component
Association: protein-cellular component associations from automated text-mining of biomedical literature
Measurement: association by text-mining

Genes (17):
PIK3CG, PIK3CB, PIK3CD, PIK3CA, CCNF, ARHGEF25, IMMT, PIK3R6, PLEK, CCL11, AKT1, GNA15, GNA11, TNS1, SRC, C5AR1, SELE
